Organism: Mus musculus
Source: Rat Genome Database disease ontology annotations
Evidence codes: IMP mutant phenotype

Genes annotated directly (1):
- Alox5 (arachidonate 5-lipoxygenase): IMP PMID:12773506

Disease: pleuropneumonia
A pneumonia accompanied by inflammation of the pleura and accumulation of pus in the pleural space caused by bacteria.
Identifier: DOID:14319
Synonyms: pleuropneumonias
Parent terms: is a pleurisy; is a pneumonia
